TSC1-TSC2 complex
Candida dubliniensis CD36, Gene Ontology annotations

A protein complex consisting of at least tumerin and hamartin; its formation may regulate hamartin homomultimer formation. The complex acts as a GTPase activating protein (GAP) for the small GTPase (Rheb), and inhibits the TOR signaling pathway.

Identifier: GO:0033596
Synonyms: tuberin-hamartin complex; tuberous sclerosis complex
Parent terms: is a protein-containing complex; part of cytosol
Aspect: cellular component
Evidence codes: IEA electronic annotation

Genes annotated directly (1):
- TSC2 (Tsc2p): part of, IEA
